Relations of Homo sapiens NEFM in MSigDB transcription factor motif sets, through Pathway Commons

NEFM has its expression controlled by ESRRA; FOXA1; FOXO4; JUN; LEF1; MYC; MYCN; REST; RORA; SP1; TFCP2.